H3K4me3_Adult Kidney (part 1 of 2)
Homo sapiens, Harmonizome dataset Roadmap Epigenomics Histone Modification Site Profiles

Set type: histone modification site profile
Association: gene-histone modification site profile associations by modification of histone near gene in cell or tissue
Measurement: histone DNA-binding by ChIP-seq

Genes (5442):
A2M, AAGAB, AAR2, AARD, AARS2, AASDH, ABCA15P, ABCA2, ABCA3, ABCA6, ABCB4, ABCB7, ABCB8, ABCC10, ABCD1, ABCD4, ABCG4, ABHD1, ABHD11, ABHD12, ABHD15, ABHD17B, ABHD18, ABHD3, ABHD5,
ABI2, ABITRAM, ABL2, ABLIM2, ABO, ABR, ABRAXAS1, ABTB1, ACAD10, ACAD8, ACADM, ACADS, ACADSB, ACAT2, ACBD4, ACD, ACER2, ACIN1, ACOT1, ACOT12, ACOT7, ACOT8, ACOT9, ACOXL, ACP2,
ACRBP, ACSF3, ACSL6, ACSS2, ACTA2, ACTB, ACTN2, ACTR10, ACTR1B, ACTR2, ACTR3C, ACVR1C, ACY3, ADA, ADAM22, ADAM23, ADAM32, ADAMTS17, ADAMTS3, ADAMTS6, ADAMTS7, ADAMTSL4, ADAP2, ADAR, ADARB1,
ADCK1, ADCY1, ADCY8, ADGB, ADGRB2, ADGRB3, ADGRD1, ADGRF1, ADGRF3, ADGRL1, ADGRV1, ADISSP, ADK, ADPRH, ADPRM, ADRA2A, ADRA2B, ADSL, ADSS2, AFG1L, AFG2A, AFG2B, AFG3L1P, AFMID, AGAP11,
AGBL2, AGBL4, AGBL5, AGGF1, AGK, AGO1, AGO2, AGPAT5, AGTPBP1, AHCTF1, AHCY, AHDC1, AHI1, AHI1-DT, AHSA1, AIDA, AIMP2, AIRIM, AK1, AK5, AK7, AK8, AK9, AKAP10, AKAP11,
AKAP5, AKAP7, AKAP9, AKR1E2, AKR7L, AKT1S1, AKTIP, ALDH1A3, ALDH3A2, ALDH5A1, ALDOA, ALDOB, ALDOC, ALG10B, ALG11, ALG12, ALG14, ALG2, ALG3, ALG6, ALG8, ALKAL1, ALKAL2, ALKBH3, ALKBH4,
ALKBH6, ALKBH8, ALMS1, ALOX5, ALPL, ALS2CL, ALX4, AMDHD1, AMER2, AMIGO1, AMMECR1L, AMN, AMZ2, AMZ2P1, ANAPC1, ANAPC13, ANAPC15, ANAPC4, ANAPC7, ANGEL2, ANGPTL2, ANK2, ANKEF1, ANKIB1, ANKLE2,
ANKRA2, ANKRD11, ANKRD13D, ANKRD16, ANKRD17, ANKRD26, ANKRD28, ANKRD29, ANKRD31, ANKRD36, ANKRD36B, ANKRD39, ANKRD40, ANKRD45, ANKRD49, ANKRD53, ANKRD6, ANKRD63, ANKS1B, ANKS3, ANLN, ANO10, ANO3, ANO5, ANTXR1,
ANXA1, AP1AR, AP1G1, AP1M2, AP1S2, AP1S3, AP3B1, AP3B2, AP3M1, AP3S1, AP3S2, AP4B1, AP4E1, AP4S1, AP5M1, AP5Z1, APAF1, APBB2, APEH, APEX1, APEX2, APH1B, APIP, APLF, APLN,
APLP2, APOBEC3B, APOBEC3C, APOBEC3F, APOD, APOE, APOL6, APOM, APOO, APOOL, APRT, APTX, AQR, ARAP1, ARB2A, ARC, AREL1, ARFGAP1, ARFGEF1, ARFGEF3, ARFIP1, ARFIP2, ARFRP1, ARHGAP1, ARHGAP19,
ARHGAP19-SLIT1, ARHGAP22, ARHGAP23, ARHGAP24, ARHGAP32, ARHGAP33, ARHGAP40, ARHGAP42, ARHGDIA, ARHGEF10L, ARHGEF16, ARHGEF18, ARHGEF3, ARHGEF39, ARHGEF40, ARHGEF7, ARID4A, ARID4B, ARIH2, ARIH2OS, ARK2C, ARL1, ARL16, ARL2, ARL2-SNX15,
ARL2BP, ARL6IP1, ARL6IP6, ARMC1, ARMC10, ARMC2, ARMC3, ARMC8, ARMH1, ARPIN, ARPIN-AP3S2, ARRDC1-AS1, ARSA, ARSG, ARSK, ART5, ARV1, ARVCF, AS3MT, ASAH2B, ASAP1, ASAP2, ASB1, ASB16-AS1, ASB3,
ASB7, ASB8, ASCC1, ASCC3, ASF1A, ASNS, ASPM, ATAD3A, ATAD5, ATE1, ATF1, ATF2, ATF5, ATF6, ATG10, ATG12, ATG13, ATG14, ATG16L2, ATG3, ATG4B, ATOH1, ATOH7, ATOSA, ATP11AUN,
ATP13A2, ATP13A4, ATP2A3, ATP2C2, ATP5F1A, ATP5F1D, ATP5MC1, ATP5MC2, ATP5ME, ATP5MK, ATP6AP2, ATP6V0A4, ATP6V0D1, ATP6V1C2, ATP6V1D, ATP6V1G1, ATP7B, ATP8A1, ATP8B1, ATP8B5P, ATP9B, ATPSCKMT, ATRAID, ATRX, ATXN1,
ATXN10, ATXN1L, ATXN7L2, AUNIP, AUP1, AURKAIP1, AURKB, AUTS2, AVEN, AXDND1, AXIN1, AZIN1, B3GALNT1, B3GALNT2, B3GALT6, B3GAT1, B3GAT3, B3GNT3, B3GNT4, B3GNT7, B4GALNT1, B4GALNT3, B4GALT6, B9D1, B9D2,
BAALC-AS2, BABAM2, BAD, BAG1, BANF1, BARD1, BATF2, BATF3, BBIP1, BBLN, BBOF1, BBOX1, BBS1, BBS4, BBS5, BCAM, BCAP31, BCAS2, BCAS3, BCAS4, BCCIP, BCHE, BCKDHA, BCKDK, BCL2L12,
BCL2L14, BCO1, BCS1L, BEAN1, BEND6, BET1, BET1L, BEX2, BHLHE22, BICD1, BIK, BIRC2, BLM, BLOC1S2, BLOC1S4, BLOC1S5, BLOC1S5-TXNDC5, BLOC1S6, BLTP3A, BLTP3B, BLVRA, BLVRB, BLZF1, BMAL2, BMI1,
BMP2, BMP3, BMP5, BMPER, BMS1, BMS1P4, BNIP1, BOC, BOD1L1, BOK-AS1, BOLA1, BOLA3, BOLA3-DT, BOLL, BOP1, BORA, BPGM, BPHL, BPNT1, BRAP, BRCA1, BRCA2, BRD3OS, BRD7, BRD8,
BRF1, BRF2, BRIP1, BRIX1, BRMS1L, BROX, BRWD1, BSDC1, BST1, BST2, BTAF1, BTBD10, BTBD2, BTBD6, BTF3, BTN2A3P, BTN3A2, BUB1B, BUD31, BZW2, C10orf88, C11ORF48, C11orf68, C11orf71, C12orf56,
C12orf60, C14orf119, C14orf132, C15orf40, C16orf46, C17orf75, C19orf25, C19orf44, C19orf47, C19orf73, C1GALT1C1, C1orf159, C1orf174, C1orf53, C1orf56, C1QL4, C1QTNF2, C1RL, C1S, C21orf58, C22orf23, C2CD4B, C2CD4C, C2orf42, C2orf69,
C3orf62, C3orf80, C4orf36, C4orf46, C4orf51, C5orf22, C5orf34, C5orf63, C6orf118, C6orf120, C6orf52, C7orf57, C8orf33, C8orf48, C8orf82, C9orf163, C9orf40, C9orf72, C9orf85, CA13, CA3, CA5B, CABCOCO1, CABYR, CACNA1D,
CACNA2D1, CACNA2D3, CACNB4, CACYBP, CADM2, CADM4, CAGE1, CALB2, CALCB, CALCOCO1, CALCR, CALML3, CAMK2G, CAMK4, CAMLG, CAMSAP1, CAMTA2, CANX, CAP1, CAPN1, CAPN10, CAPN13, CAPN15, CAPRIN1, CAPRIN2,
CARD16, CARD8-AS1, CARMIL3, CASC15, CASC3, CASK, CASP12, CASP6, CASP8, CASP9, CASS4, CAST, CASTOR1, CASTOR3P, CATSPERE, CATSPERZ, CAVIN3, CBFA2T2, CBL, CBLC, CBS, CBX2, CBY1, CC2D2A, CC2D2B,
CCDC102B, CCDC107, CCDC110, CCDC121, CCDC122, CCDC124, CCDC13, CCDC134, CCDC136, CCDC137, CCDC138, CCDC14, CCDC141, CCDC144BP, CCDC149, CCDC15, CCDC150, CCDC152, CCDC157, CCDC163, CCDC167, CCDC169, CCDC169-SOHLH2, CCDC170, CCDC171,
CCDC175, CCDC178, CCDC180, CCDC184, CCDC185, CCDC191, CCDC24, CCDC28A, CCDC28B, CCDC34, CCDC38, CCDC43, CCDC51, CCDC57, CCDC66, CCDC8, CCDC81, CCDC82, CCDC83, CCDC89, CCDC97, CCKBR, CCL2, CCN1, CCNA1,
CCNA2, CCNB1, CCNB2, CCND3, CCNE1, CCNE2, CCNF, CCNJ, CCNL2, CCNP, CCNQ, CCPG1, CCS, CCT2, CCT5, CCT6A, CCT6A2P, CCT6B, CCT7, CCZ1, CCZ1B, CD1D, CD226, CD274, CD28,
CD300A, CD302, CD320, CD40, CD46, CD82, CD86, CD8A, CD99L2, CD99P1, CDA, CDC16, CDC20, CDC25A, CDC25C, CDC26, CDC37L1, CDC42BPB, CDC42EP5, CDCA4, CDCA7, CDH10, CDH11, CDH12, CDH23,
CDH24, CDH7, CDHR1, CDHR5, CDK1, CDK11A, CDK11B, CDK19, CDK20, CDK2AP1, CDK5R1, CDK5RAP2, CDK5RAP3, CDK9, CDKL5, CDKN2B, CDKN3, CDON, CDPF1, CDR2L, CDYL2, CEBPA, CEBPZ, CECR3, CEMIP,
CENATAC, CENPA, CENPB, CENPBD1P, CENPE, CENPF, CENPH, CENPL, CENPM, CENPN, CENPO, CENPP, CENPU, CENPW, CEP104, CEP131, CEP135, CEP152, CEP162, CEP170, CEP19, CEP192, CEP20, CEP250, CEP295,
CEP44, CEP55, CEP57, CEP63, CEP68, CEP70, CEP72, CEP76, CEP78, CEP83, CEP85L, CEP89, CEP97, CERCAM, CERKL, CERS5, CETN3, CFAP119, CFAP144, CFAP161, CFAP206, CFAP20DC, CFAP210, CFAP251, CFAP263,
CFAP299, CFAP300, CFAP36, CFAP410, CFAP418, CFAP43, CFAP44, CFAP45, CFAP46, CFAP47, CFAP53, CFAP57, CFAP58, CFAP61, CFAP65, CFAP69, CFAP70, CFAP92, CFAP95, CFAP97, CFDP1, CFL2, CFTR, CH25H, CHAC1,
CHAC2, CHAF1B, CHAMP1, CHCHD2, CHCHD4, CHCHD5, CHCHD6, CHCHD7, CHD1L, CHD7, CHERP, CHFR, CHGB, CHIC1, CHLSN, CHM, CHMP1A, CHMP1B, CHMP4C, CHMP5, CHN1, CHP2, CHRAC1, CHRD, CHRNA5,
CHRNA7, CHRNB4, CHST13, CHST15, CHST6, CHST9, CHTF18, CHUK, CIART, CIB2, CIBAR1, CIBAR1-DT, CIDEB, CIDECP1, CIMAP3, CIMIP2B, CIMIP2C, CIMIP6, CINP, CIP2A, CISD2, CIT, CITED1, CKAP2, CKAP2L,
CKAP5, CLASP1, CLBA1, CLCC1, CLCN7, CLDN11, CLGN, CLHC1, CLINT1, CLIP1, CLIP2, CLN3, CLN6, CLNS1A, CLP1, CLPB, CLPTM1L, CLSPN, CLSTN1, CLTCL1, CLUL1, CLXN, CLYBL, CMC1, CMPK1,
CMPK2, CMSS1, CMTM8, CNIH3, CNKSR2, CNKSR3, CNOT10, CNOT11, CNOT3, CNOT6, CNOT6L, CNOT9, CNPPD1, CNPY1, CNPY2, CNPY4, CNR1, CNST, CNTFR, CNTLN, CNTN4, CNTN5, CNTNAP2, CNTNAP5, COA4,
COCH, COG1, COG4, COG6, COG7, COG8, COL12A1, COL13A1, COL14A1, COL1A2, COL21A1, COL23A1, COL24A1, COL27A1, COL4A5, COL4A6, COLGALT1, COMMD10, COMMD2, COMMD4, COMMD6, COMMD8, COMMD9, COPB1, COPB2,
COPE, COPG1, COPG2, COPS2, COPS3, COPS6, COPS7A, COPS9, COPZ1, COPZ2, COQ3, COQ5, COQ7, COQ8A, CORO1B, CORO2A, COX10, COX11, COX15, COX6A2, COX7A2, COXFA4L3, CPAP, CPEB3, CPLANE1,
CPLANE2, CPNE6, CPNE8, CPSF1, CPSF3, CPSF4, CPSF7, CPTP, CPVL, CPXM1, CR1, CR1L, CR2, CRABP2, CRACDL, CRACR2A, CRAT, CREB1, CREB3L1, CREB3L4, CREG2, CRELD2, CRIP2, CRIP3, CRIPT,
CRISP2, CRISPLD1, CROT, CRPPA, CRTC1, CRTC2, CRYAB, CRYBB2P1, CRYGD, CSGALNACT1, CSGALNACT2, CSNK1G2, CSNK2A2, CSRP2, CSTF1, CSTF2, CSTPP1, CTC1, CTDSPL, CTNNA2, CTNNAL1, CTNS, CTSF, CTTN, CTTNBP2NL,
CTXN1, CTXN2, CUEDC1, CUL4A, CUTC, CWC15, CWC22, CWC25, CWC27, CWF19L2, CXADR, CXCL1, CXCL2, CXCL3, CXCL6, CXorf58, CYB561, CYB561A3, CYB561D2, CYB5B, CYB5R1, CYB5R2, CYCS, CYFIP1, CYLD,
CYP26A1, CYP2J2, CYP2R1, CYP2U1, CYP39A1, CYP3A43, CYP4F11, CYP7B1, CYREN, CYRIB, CYSLTR1, CYTH3, CZIB, D2HGDH, DACH2, DACT1, DACT2, DAGLB, DAP, DAPK2, DAPK3, DAPL1, DARS1, DARS2, DAW1,
DBF4, DBF4B, DBT, DCAF1, DCAF13, DCAF17, DCAF4, DCBLD1, DCBLD2, DCDC1, DCHS1, DCHS2, DCK, DCLK1, DCLRE1B, DCPS, DCTD, DCTN3, DCTN4, DCTN5, DCTN6, DCTPP1, DCUN1D1, DCUN1D2, DCXR,
DDB1, DDHD2, DDN, DDOST, DDX11, DDX11L2, DDX12P, DDX19A, DDX20, DDX23, DDX42, DDX49, DDX50, DDX51, DDX52, DDX54, DDX55, DDX59, DDX60, DDX60L, DEAF1, DEDD, DEF8, DEGS1, DEMA1,
DENND10P1, DENND11, DENND2C, DENND3, DENND5A, DENND6B, DENR, DEPDC1, DEPDC1B, DERL3, DESI1, DEUP1, DEXI, DFFB, DGAT2, DGCR6, DGCR6L, DGKI, DGKQ, DHCR7, DHDH, DHFR, DHFR2, DHH, DHODH,
DHRS12, DHRS13, DHRS3, DHRS4L1, DHRS4L2, DHRS7, DHRS7B, DHX35, DHX38, DHX57, DHX8, DIMT1, DIO1, DIPK1A, DIRAS2, DIRAS3, DIRC3, DIS3L, DISC1, DISP2, DKC1, DKK1, DKK2, DLAT, DLEU1,
DLEU7, DLG1, DLG2, DLG5, DLGAP5, DLX1, DLX2, DLX3, DLX4, DMAC1, DMAC2, DMAC2L, DMAP1, DMC1, DMWD, DNA2, DNAAF1, DNAAF10, DNAAF11, DNAAF19, DNAAF3, DNAAF4-CCPG1, DNAAF8, DNAAF9, DNAH10,
DNAH11, DNAH12, DNAH14, DNAH3, DNAH6, DNAI3, DNAI7, DNAJB2, DNAJC10, DNAJC18, DNAJC24, DNAJC27, DNAJC27-AS1, DNAJC28, DNAL1, DNASE1L1, DNASE2, DNLZ, DNM1, DNM3, DNMT3A, DNPH1, DNTTIP1, DOCK1, DOCK3,
DOCK5, DOCK6, DOCK7, DOCK8-AS1, DOK1, DOK5, DOK6, DOLK, DONSON, DORIP1, DPCD, DPEP2, DPF3, DPH2, DPH6, DPM1, DPP3, DPP7, DPP9, DPY19L2P2, DPY19L2P4, DPY19L3, DPY19L4, DPY30, DPYD,
DPYSL2, DPYSL3, DRC11, DRC2, DRC5, DRC7, DRC9, DRG2, DROSHA, DSCAML1, DSCC1, DSCR9, DSN1, DTD1, DTD2, DTL, DTNBP1, DTWD1, DTWD2, DTX3, DTX3L, DTYMK, DUS1L, DUS2, DUS3L,
DUS4L, DUSP10, DUSP14, DUSP18, DUSP2, DUSP28, DUSP4, DUSP6, DUT, DXO, DYDC1, DYDC2, DYM, DYNC1LI1, DYNC2I2, DYNC2LI1, DYNLRB2, DYNLT2, DYNLT2B, DYNLT3, DYNLT5, DYRK3, DZANK1, DZIP1L, E2F2,
E2F7, E2F8, EAF1, EAF2, EBF2, EBF3, EBF4, EBNA1BP2, EBP, EBPL, ECD, ECE2, ECH1, ECHS1, ECI1, ECM2, ECSIT, ECT2L, EDC3, EDEM3, EDF1, EDIL3, EEF1AKMT1, EEF1AKMT2, EEF1B2,
EEF1DP3, EEF1E1, EEF1E1-BLOC1S5, EEF1G, EEF2, EEF2KMT, EEFSEC, EFCAB10, EFCAB12, EFCAB13, EFCAB6, EFCAB7, EFHC1, EFHC2, EFHD1, EFNA4, EFNB3, EFR3B, EFS, EFTUD2, EGFEM1P, EGFLAM, EGR4, EHMT1, EID3,
EIF1AY, EIF2AK2, EIF2AK4, EIF2B1, EIF2B2, EIF2B3, EIF2B4, EIF2S1, EIF2S3, EIF3D, EIF3G, EIF3I, EIF3J, EIF3K, EIF4A3, EIF4E1B, EIF4ENIF1, EIF5A2, EIF5B, EIF6, ELAPOR2, ELAVL2, ELL3, ELMOD1, ELMOD2,
ELMOD3, ELN, ELOB, ELOF1, ELOVL1, ELOVL2, ELOVL3, ELOVL4, ELP1, ELP2, ELP4, EMBP1, EMC1, EMC4, EMC6, EMC7, EMG1, EML1, EML3, EML5, EMSY, EMX2, ENHO, ENKD1, ENKUR,
ENO4, ENOX1, ENOX2, ENPP3, ENPP4, ENPP5, ENSA, ENTPD3, ENTPD4, ENTPD5, ENTPD8, ENTREP2, ENY2, EOGT, EOLA1, EOMES, EP400, EPB41, EPB41L4A, EPC2, EPHA1, EPHA3, EPHA6, EPHB3, EPHB6,
EPHX2, EPHX3, EPHX4, EPM2A, EPOP, EPSTI1, ERAL1, ERC1, ERCC1, ERCC2, ERCC3, ERCC4, ERCC6L, ERCC6L2, ERCC6L2-AS1, ERCC8, ERGIC3, ERI2, ERICH3, ERICH5, ERICH6, ERICH6B, ERLEC1, ERLIN1, ERMAP,
ERMARD, ERMN, ERO1B, ERP44, ERV3-1, ERVFRD-1, ERVMER34-1, ESPL1, ESR2, ESRP1, ESRP2, ESS2, ESYT1, ESYT2, ESYT3, ETF1, ETFB, ETFDH, ETNPPL, ETV4, ETV5, EVC, EVI5L, EVPL, EXD3,
EXO1, EXOC1, EXOC3, EXOC3-AS1, EXOC5, EXOC7, EXOSC1, EXOSC4, EXOSC5, EXOSC9, EXPH5, EXT2, EYA1, EZH1, EZH2, FAAP100, FAAP24, FABP5, FADS3, FADS6, FAF1, FAHD2A, FAM110D, FAM111B, FAM114A2,
FAM120A2P, FAM120B, FAM124B, FAM131B, FAM131C, FAM149B1, FAM151B, FAM161A, FAM161B, FAM162B, FAM167A, FAM168A, FAM168B, FAM169BP, FAM171B, FAM185A, FAM193B, FAM201A, FAM204A, FAM20B, FAM216A, FAM217B, FAM219B, FAM220A, FAM221A,
FAM222B, FAM241B, FAM24B, FAM24B-CUZD1, FAM32A, FAM3A, FAM3B, FAM3C, FAM43B, FAM47E-STBD1, FAM50B, FAM53A, FAM66B, FAM76A, FAM76B, FAM78B, FAM81A, FAM86B1, FAM86C1P, FAM86DP, FAM86EP, FAM86FP, FAM89B, FAM90A1, FANCA,
FANCC, FANCD2, FANCE, FANCL, FANCM, FAP, FAR1, FARS2, FARSB, FAS, FASTKD4, FAU, FAXC, FBF1, FBH1, FBL, FBN2, FBXL13, FBXL18, FBXL19-AS1, FBXL20, FBXL21P, FBXL6, FBXO17, FBXO2,
FBXO32, FBXO38, FBXO4, FBXO43, FBXO45, FBXO46, FBXO47, FBXO48, FBXO5, FBXW10B, FBXW2, FBXW9, FCF1, FCHO1, FCHO2, FCHSD1, FCSK, FDXACB1, FDXR, FEM1A, FEM1B, FEN1, FER1L5, FERRY3, FEZ1,
FGF10, FGF12, FGF18, FGF2, FGGY, FHAD1, FHIP1A, FHIP1B, FHIP2B, FHIT, FHOD3, FIBIN, FIG4, FIGLA, FIGNL1, FIGNL2, FITM1, FIZ1, FKBP10, FKBP11, FKBP15, FKBP5, FKBP8, FKRP, FKTN,
FLACC1, FLCN, FLII, FLJ22184, FLJ30679, FLJ36777, FLT3, FLT3LG, FLYWCH2, FMC1, FMO4, FMOD, FNBP1, FNDC1, FNDC4, FOSL1, FOXA1, FOXC1, FOXD3, FOXF1, FOXJ1, FOXO4, FOXP1, FOXP2, FOXRED1,
FOXRED2, FPGT, FPGT-TNNI3K, FRA10AC1, FREM2, FREM3, FRG1BP, FRMD3, FRMD4A, FRMPD1, FRMPD4, FRRS1, FRS3, FSAF1, FSIP2, FSTL4, FSTL5, FTH1, FTL, FTO, FTSJ1, FTSJ3, FUBP3, FUZ, FXYD5,
FZD2, FZD6, FZD8, G2E3, G6PD, GAA, GABPA, GABRA2, GADL1, GALC, GALE, GALK1, GALK2, GALNS, GALNT10, GALNT12, GALNT17, GALNT3, GALNT5, GALNTL6, GALR1, GAN, GANC, GAP43, GAPDH,
GAR1, GARS1, GART, GAS1, GAS2L3, GAS5, GAS7, GASK1A, GATB, GATC, GATD1, GBA1LP, GBGT1, GBX1, GCA, GCC1, GCC2, GCLC, GCM1, GCOM1, GDAP2, GDF5, GDF6, GDF7, GDPD5,
GEMIN4, GEMIN6, GEMIN8, GEN1, GET1, GFER, GFM2, GFOD3P, GFPT2, GFRA1, GFRA2, GFUS, GGACT, GGN, GGPS1, GGT6, GIMAP2, GIN1, GINM1, GINS1, GINS2, GINS3, GINS4, GIPC1, GIT1,
GJB3, GJC3, GKAP1, GLB1, GLB1L2, GLB1L3, GLI3, GLI4, GLIPR1L1, GLIPR2, GLIS1, GLOD5, GLRA3, GLRB, GLRX5, GLT8D1, GLYCTK, GM2A, GMDS, GMEB2, GMNC, GMPPA, GMPPB, GMPS, GNAI3,
GNAL, GNAZ, GNB1, GNB4, GNL2, GNL3, GNL3L, GNMT, GNPDA1, GNPTAB, GNS, GOLGA2, GOLGA3, GOLGA5, GOLGA8A, GOLGB1, GOLPH3L, GOLT1A, GOLT1B, GON7, GORAB, GORASP1, GOSR1, GOT1, GPALPP1,
GPAM, GPATCH11, GPATCH3, GPATCH4, GPC2, GPC5, GPER1, GPKOW, GPM6B, GPN1, GPN3, GPR107, GPR135, GPR137C, GPR153, GPR158, GPR161, GPR162, GPR19, GPR21, GPR25, GPR27, GPR35, GPR63, GPR75,
GPR75-ASB3, GPR83, GPS1, GPSM2, GPX1, GPX4, GRAMD1A, GRAMD2A, GRB14, GREB1L, GREM2, GRID1, GRIN3A, GRIP1, GRIPAP1, GRK2, GRK4, GRK5, GRK6, GRM8, GRN, GRPEL1, GRWD1, GSAP, GSDMD,
GSS, GSTCD, GSTM5, GSTP1, GTF2E1, GTF2F2, GTF2H2C, GTF2H2C_2, GTF2H3, GTF2H5, GTF3C2, GTF3C3, GTPBP10, GTPBP4, GTSE1, GTSE1-DT, GUCY1B1, GUSB, GUSBP4, GUSBP5, GXYLT2, GYG1, H2AC11, H2AC14, H2AC15,
H2AC16, H2AC17, H2AC6, H2AC8, H2BC10, H2BC11, H2BC12, H2BC14, H2BC17, H2BC18, H2BC21, H2BC26, H2BC5, H2BC6, H2BC8, H2BC9, H2BP1, H3C11, H4C8, HABP4, HACD1, HACD2, HACD3, HACD4, HACE1,
HAP1, HAPLN3, HAR1B, HARBI1, HARS2, HAS2, HASPIN, HAUS2, HAUS5, HAX1, HCAR1, HCFC2, HCG25, HDAC1, HDAC10, HDAC11, HDAC6, HDAC9, HDHD2, HDHD5-AS1, HDX, HEATR5B, HEATR6, HEBP1, HECTD2,
HELLS, HELZ2, HERC3, HERC5, HERC6, HES1, HES4, HES6, HEXIM2, HGS, HHIPL1, HIBADH, HIGD2A, HIGD2B, HILPDA, HINFP, HIP1, HIRA, HIRIP3, HIVEP3, HJURP, HLA-H, HLCS, HLTF, HLX,
HMCES, HMCN1, HMG20B, HMGA2, HMGB2, HMGCL, HMGCLL1, HMGN2, HMGN4, HMGXB3, HMMR, HNF1A-AS1, HNRNPA1L2, HOMER2, HOMER3, HOOK3, HOPX, HORMAD2, HOXB2, HOXD1, HP1BP3, HPDL, HPF1, HPS1, HPSE,
HRG, HROB, HS2ST1, HS3ST1, HSBP1L1, HSCB, HSD11B1L, HSD17B10, HSD17B14, HSD17B2, HSD17B7, HSD17B7P2, HSD52, HSDL1, HSDL2, HSF1, HSP90AA1, HSPA4, HSPA6, HSPB6, HSPBAP1, HSPBP1, HSPD1, HSPE1, HSPE1-MOB4,
HSPH1, HTATIP2, HTR1B, HTR1E, HTR7, HTR7P1, HTRA2, HTRA4, HTT, HUS1, HYDIN, HYI, HYPK, IARS1, IBA57, IBTK, ICA1L, ICAM1, ICAM2, ICE1, ICE2, IDH3A, IDH3B, IDH3G, IDNK,
IDO1, IDUA, IFFO2, IFI27L2, IFI44L, IFIH1, IFITM2, IFNLR1, IFT172, IFT22, IFT25, IFT27, IFT38, IFT52, IFT54, IFT70A, IFT70B, IFT74, IGF2BP2-AS1, IGF2BP3, IGFBP6, IGFBPL1, IGSF11, IGSF8, IGSF9,
IGSF9B, IK, IKBKB, IKZF2, IKZF5, IL10RB, IL11RA, IL12A, IL12RB1, IL17D, IL17RC, IL18BP, IL1RAPL1, IL1RAPL2, IL20RA, IL27RA, IL3RA, IL4I1, IL5RA, IL6, IL7, ILDR1, ILDR2, ILF3, ILK,
IMMP1L, IMP4, IMPA1, INAFM1, INF2, ING2, ING3, ING4, ING5, INGX, INHBB, INIP, INKA2, INO80, INO80E, INPP4B, INPP5A, INPP5F, INPP5K, INSIG2, INSM2, INSYN2A, INTS11, INTS12, INTS14,
INTS15, INTS4, INTS5, INTS6, INTS7, INVS, IP6K1, IP6K2, IPO9, IPPK, IQCB1, IQCH, IQGAP2, IRAG1-AS1, IRAK1, IRAK1BP1, IRAK2, IRAK3, IRAK4, IRF4, IRF8, IRGQ, ISG15, ISG20, ISL2,
ISM1, ISM2, ISY1, ISY1-RAB43, ITFG2, ITGB1BP1, ITGB3BP, ITGB4, ITIH5, ITPKA, ITPR3, ITSN1, IZUMO1, JAM3, JAZF1-AS1, JMJD1C, JMJD4, JMJD7, JMJD7-PLA2G4B, JPH1, JPT2, JPX, JRKL, JUNB, KANK1,
KANK4, KAT2A, KAT6B, KAT7, KATNAL2, KATNB1, KATNBL1, KAZN, KBTBD11, KBTBD2, KBTBD4, KBTBD8, KCMF1, KCNA4, KCNAB2, KCNB2, KCNC3, KCND1, KCND2, KCNF1, KCNG3, KCNH1, KCNIP3, KCNIP4, KCNJ11,
KCNJ5, KCNK1, KCNK12, KCNK3, KCNMA1, KCNN2, KCNQ1, KCNQ5, KCNS3, KCNT2, KCNV1, KCTD10, KCTD11, KCTD13, KCTD14, KCTD15, KCTD17, KCTD18, KCTD19, KCTD21, KCTD5, KCTD7, KDELR3, KDF1, KDM4A,
KDM4D, KDM5D, KDM6B, KDM7A, KDSR, KGD4, KHDC1, KHDRBS2, KIAA0319, KIAA0408, KIAA0825, KIAA1143, KIAA1217, KIAA1328, KIAA1586, KICS2, KIDINS220, KIF11, KIF12, KIF15, KIF17, KIF19, KIF20A, KIF20B, KIF23,
KIF24, KIF26A, KIF26B, KIF27, KIF3B, KIF3C, KIF4A, KIF5A, KIF5C, KIF6, KIF9, KIFAP3, KIRREL2, KIRREL3, KLC1, KLC3, KLHDC1, KLHDC4, KLHL12, KLHL18, KLHL22, KLHL26, KLHL32, KMT5A, KNL1,
KNOP1, KPNA2, KPNA6, KPTN, KRABD3, KRABD4, KRAS, KREMEN1, KRIT1, KRT10-AS1, KRT222, KRT7, KRTCAP2, KSR2, KY, KYAT1, L2HGDH, L3MBTL1, LACC1, LACTB, LAMA3, LAMA5, LAMB2, LAMC2, LAMTOR2,
LAMTOR4, LANCL1, LAPTM4A, LARGE1, LARP1B, LARS1, LARS2, LAYN, LCA5, LCOR, LCORL, LDAH, LDHC, LDLRAD3, LDOC1, LENG1, LENG9, LETMD1, LGALS8-AS1, LGALSL, LGI2, LGI3, LGMN, LGR5, LHCGR,
LHFPL1, LHX2, LHX4, LHX6, LIG1, LIMD2, LIMK2, LIN7A, LIN7C, LIN9, LINC00092, LINC00189, LINC00240, LINC00265, LINC00303, LINC00310, LINC00336, LINC00339, LINC00467, LINC00471, LINC00482, LINC00511, LINC00574, LINC00612, LINC00685,
LINC01547, LINC01554, LINC01558, LINC01621, LINC02872, LINC02908, LINC03033, LINC03042, LINGO1, LIPC, LIPG, LIPT1, LIPT2, LLGL1, LLGL2, LLPH, LMF1, LMF2, LMLN, LMNTD2, LMTK3, LNPK, LNX2, LOC100128531, LOC100129361,
LOC100129518, LOC100130950, LOC100131655, LOC100131691, LOC100132352, LOC100133091, LOC100134868, LOC100192426, LOC100240735, LOC100268168, LOC100270746, LOC100272217, LOC100287015, LOC100287042, LOC100287846, LOC100288069, LOC100288181, LOC100288842, LOC100288846, LOC100288974, LOC100289230, LOC100289361, LOC100289561, LOC100499484, LOC100499489,
LOC100505622, LOC100505658, LOC100505795, LOC100506023, LOC100506083, LOC100506469, LOC100506990, LOC100507156, LOC100507250, LOC100507373, LOC100507462, LOC100507501, LOC100630923, LOC100652768, LOC145783, LOC148413, LOC150776, LOC155060, LOC220729, LOC283194, LOC283683, LOC284648, LOC284798, LOC285074, LOC285626,
LOC286189, LOC339529, LOC344967, LOC375196, LOC389705, LOC389765, LOC391322, LOC392232, LOC399815, LOC400548, LOC439994, LOC440461, LOC441242, LOC442497, LOC554206, LOC554223, LOC642236, LOC642846, LOC642852, LOC643387, LOC643542, LOC643770, LOC643923, LOC644554, LOC645166,
LOC645434, LOC645513, LOC646762, LOC646999, LOC647323, LOC648987, LOC652276, LOC653653, LOC728024, LOC728084, LOC728323, LOC728392, LOC728613, LOC728743, LOC728819, LOC730102, LOC81691, LOXL3, LOXL4, LPAR1, LPAR2, LPAR4, LPCAT4, LPXN, LRCH2,
LRFN2, LRGUK, LRMDA, LRP10, LRP12, LRP3, LRP4, LRR1, LRRC1, LRRC14B, LRRC2, LRRC23, LRRC25, LRRC3, LRRC34, LRRC36, LRRC3B, LRRC4, LRRC40, LRRC42, LRRC46, LRRC49, LRRC57, LRRC58, LRRC61,
LRRC8A, LRRC8B, LRRC8C, LRRC8E, LRRFIP1, LRRFIP2, LRRIQ1, LRRIQ3, LRRK1, LRRN2, LRRN4CL, LRRTM1, LRRTM2, LRRTM3, LRSAM1, LRWD1, LSG1, LSM10, LSM14B, LSM3, LSR, LSS, LTA4H, LTB4R2, LTBP2,
LTO1, LUZP2, LVRN, LY6S-AS1, LY75, LY75-CD302, LYAR, LYN, LYPD6B, LYPLA2, LYRM2, LYRM4, LYRM9, LYSET, LYSMD1, LYSMD2, LYSMD4, LYST, LZTS3, M1AP, MACROD2, MAD2L1, MAEA, MAF1, MAGED1,
MAGEE2, MAGEF1, MAGEH1, MAGEL2, MAGI2, MAGOHB, MAK, MAK16, MALSU1, MAML1, MAN2B2, MAN2C1, MANBA, MANBAL, MANEAL, MANSC1, MAP1A, MAP2K2, MAP2K5, MAP2K7, MAP3K10, MAP3K12, MAP3K4, MAP3K9, MAP4K2,
MAP4K5, MAP6, MAP6D1, MAP9, MAPK11, MAPK3, MAPK4, MAPK7, MAPK8IP1, MAPK9, MAPKAP1, MAPKAPK5, MAPKBP1, MAPRE3, MARCHF2, MARCHF3, MARCHF5, MARK2P9, MARK4, MASTL, MATCAP1, MATCAP2, MATN3, MATR3, MAU2,
MAX, MAZ, MBD5, MBLAC1, MBLAC2, MBOAT2, MBTPS1, MC1R, MC4R, MCC, MCCD1, MCEE, MCF2L, MCF2L2, MCFD2, MCHR2, MCIDAS, MCM10, MCM2, MCM3, MCM3AP, MCM4, MCM6, MCM8, MCMDC2,
MCOLN2, MCOLN3, MCPH1, MCRIP1, MCRS1, MCTP1, MCTS2, MDFI, MDH2, ME1, ME2, MEAK7, MECOM, MECR, MED1, MED11, MED12, MED12L, MED14, MED16, MED18, MED19, MED20, MED22, MED23,
MED25, MED26, MED29, MED30, MED4, MED6, MED7, MELK, MELTF-AS1, MEOX2, MERTK, MESP2, METAP1D, METTL14, METTL16, METTL17, METTL18, METTL21A, METTL23, METTL26, METTL27, METTL2A, METTL2B, METTL3, METTL6,
MEX3B, MFAP3, MFAP3L, MFN1, MFSD1, MFSD2A, MFSD6L, MGC16275, MGC2889, MGC45800, MGC72080, MGMT, MIB2, MICAL1, MICAL3, MICALL2, MICOS13, MICU2, MICU3, MID1, MIEF1, MIEF2, MIER1, MIF4GD, MIMS1,
MIOS, MIPEP, MIR107, MIR1225, MIR1248, MIR1258, MIR1282, MIR132, MIR1539, MIR17, MIR18A, MIR199A1, MIR19A, MIR200C, MIR20A, MIR210HG, MIR2110, MIR22, MIR2276, MIR2861, MIR3064, MIR30A, MIR30C1, MIR3131, MIR3153,
MIR3178, MIR3180-5, MIR3184, MIR3185, MIR31HG, MIR320A, MIR330, MIR3655, MIR3656, MIR3663, MIR3665, MIR3960, MIR423, MIR425, MIR4278, MIR4322, MIR4429, MIR4434, MIR4479, MIR4519, MIR4645, MIR4665, MIR4673, MIR4683, MIR4710,
MIR4738, MIR4754, MIR4767, MIR4783, MIR4787, MIR4792, MIR5047, MIR564, MIR596, MIR611, MIR636, MIR641, MIR648, MIR718, MIR760, MIR933, MIS12, MIS18A, MITD1, MKI67, MKRN2, MKS1, MLF1, MLLT10, MLLT3,
MLNR, MLPH, MMAA, MMD, MMGT1, MMP16, MMP19, MMP24, MMS22L, MN1, MNX1, MOAP1, MOCOS, MOCS3, MOGAT1, MORN2, MOSMO, MOSPD1, MOSPD2, MOXD1, MPC1, MPHOSPH10, MPHOSPH6, MPI, MPLKIP
